TG(16:0/22:5(7Z,10Z,13Z,16Z,19Z)/18:3(6Z,9Z,12Z))
Homo sapiens, Harmonizome dataset HMDB Metabolites of Enzymes

Link: http://www.hmdb.ca/metabolites/HMDB44599
Set type: metabolite
Association: protein-metabolite associations by manual literature curation
Measurement: association by literature curation

Genes (34):
- APOA1 (apolipoprotein A1)
- APOA4 (apolipoprotein A4)
- APOA5 (apolipoprotein A5)
- APOB (apolipoprotein B)
- APOC3 (apolipoprotein C3)
- APOE (apolipoprotein E)
- CD36 (CD36 molecule (CD36 blood group))
- CEL (carboxyl ester lipase)
- CES1 (carboxylesterase 1)
- CETP (cholesteryl ester transfer protein)
- CPT1A (carnitine palmitoyltransferase 1A)
- CPT1B (carnitine palmitoyltransferase 1B)
- CPT2 (carnitine palmitoyltransferase 2)
- DGAT1 (diacylglycerol O-acyltransferase 1)
- DGAT2 (diacylglycerol O-acyltransferase 2)
- LIPA (lipase A, lysosomal acid type)
- LIPC (lipase C, hepatic type)
- LIPE (lipase E, hormone sensitive type)
- LIPF (lipase F, gastric type)
- LIPG (lipase G, endothelial type)
- LPL (lipoprotein lipase)
- MGLL (monoglyceride lipase)
- MOGAT1 (monoacylglycerol O-acyltransferase 1)
- MOGAT2 (monoacylglycerol O-acyltransferase 2)
- MOGAT3 (monoacylglycerol O-acyltransferase 3)
- MTTP (microsomal triglyceride transfer protein)
- P4HB (prolyl 4-hydroxylase subunit beta)
- PLB1 (phospholipase B1)
- PNLIP (pancreatic lipase)
- PNLIPRP1 (pancreatic lipase related protein 1)
- PNLIPRP2 (pancreatic lipase related protein 2 (gene/pseudogene))
- PNPLA3 (patatin like domain 3, 1-acylglycerol-3-phosphate O-acyltransferase)
- PNPLA4 (patatin like domain 4, phospholipase and triacylglycerol lipase)
- SLC27A1 (solute carrier family 27 member 1)
